Organism: Homo sapiens
Source: ChEA3 tissue library, brain
Content: genes co-expressed with the factor in samples of this tissue

Co-expressed genes (300):
IGFBP1 IGFBP4 TBX18 CSAG1 ASS1 SIX1 CALML5 CD248 SIX2 S100A14 RP11-159J3.1 ISLR LAD1 CFH SLPI CALML3 CYP1B1 NID2 C1orf116 TACSTD2 TRIM29 CLEC3B TM4SF1 ANPEP MGP
OGN AC234582.1 KRT14 KRT16 CPA4 EHF PKP1 CLDN3 NID1 ITGBL1 PDGFRB RRBP1 ABI3BP PRR15L EHD2 P4HB BSG TWIST1 ITGB4 PERP DCN JUP ELF5 MB LAMP1
COL7A1 AL589743.1 COL1A1 MXRA8 ACTN4 ADGRA2 CYBA DDR2 BGN PCOLCE HCG4P7 ST14 RBBP8NL S100A11 IGFBP7 MUC16 COPZ2 FSTL3 NDUFA5P1 WNT16 RCN3 KRT19 ZG16B TBX2 PDIA3
KLF5 COXFA4L2 MT1E FURIN LALBA ARHGDIA STC1 FOXI1 CLCA2 PAGE2 COL11A2 MRGPRF MUC5B FAM3D VASN SCGB3A1 KRT17 CALR CRACR2B EFEMP2 KLF2 OR1X1P MFGE8 PRKCSH KRT23
ADAM15 SNED1 RP11-343C2.7 S100P PNPLA2 LA16C-60H5.7 CD81 HOXC12 FOXC2 EPCAM NBL1 OPLAH LMF2 FKBP10 OVOL1 EPHX1 CSPG4 S100A2 RP11-496I2.5 QSOX1 CLIC4 GRB7 LMOD1 ISY1-RAB43 NBEAL2
FTH1P15 HORMAD1 PLOD1 TLN1 FSTL1 ZBTB7B PRKAG3 MAGEA12 CAPNS1 MYL9 PEAR1 PIEZO1 PLXND1 APOLD1 TGFBR2 CPZ RELA TPM2 TCIRG1 EPS8L2 ABCD1 NLRP7 FOSL2 EMILIN1 GANAB
SLC26A9 LAMB2 NIBAN2 MEGF6 CDC27P2 CTSZ ADAMTS2 SCARF2 TGFB1 LAMB1 SERPINH1 DUXAP8 OLFML2A MGAM2 ADAMTS15 LRRC32 RP11-402P6.9 COL3A1 CENPB COL18A1 U82695.9 LY6E PTGER2 ENTPD2 AC009237.10
FMO2 PLXNB2 MAL2 TAGLN2 KRT6B PPP1R9B SLC4A2 CERS2 POM121L9P AZGP1 SEC61A1 LAMA2 CTSL RAB1B TMEM139 KCNN4 GALNT2 ADIRF CLDN7 ZNF469 KANK2 COL12A1 CTSD MAZ CAVIN1
RP11-1223D19.1 COL5A2 RP13-492C18.2 LGALS1 G6PD COL4A1 PYGB NUCB1 IGFBP3 FBN1 SLC38A10 TEX44 MMP12 LASP1 CST1 GRN CDC42EP1 RP11-551G24.3 RP11-536C10.20 IRF6 HLA-E TFCP2L1 CD151 IL1R1 DAB2
OR8H2 YRDCP3 OR4A7P LCE6A SEPTIN9 COL1A2 PPP6R1 LAMC1 AMY1C ALDH3B2 SHC1 COL4A2 SERPINB5 NHERF2 HDGF KLHDC7B AC093724.2 MAFK ERF TNFRSF1A FN1 KRT8P9 FMOD DES PLEC
SSC5D MUC1 EIF4G1 GJD3 DUSP5 ITGA1 ARF1 TIMP2 FGG MYH9 RP11-215A19.2 TMEM214 LHFPL2 SRGN TNS2 TPM4 COL16A1 PLP2 NEURL4 CDX1 REXO1L3P HSPB1 DNM1P33 S100A1 MDFI
GPAA1 ECE1 LURAP1L AC092580.1 XXBAC-BPG181B23.6 PI3 COL5A1 CLPTM1 ENG PIK3R6 MGAT1 AKT1 GAGE13 RAB25 GAL3ST2 SELENON COL6A2 SMTN FBLN2 SQSTM1 PERM1 GRINA ESRP1 CHPF RAB5C

Transcription factor: FOXC1 (forkhead box C1)
